microRNA set: negative regulation of Arp2/3 complex-mediated actin nucleation (GO:0034316)
Species: Rattus norvegicus
Database: miEAA, GO Annotations indirect mature

microRNAs (1):
rno-miR-290
